Organism: Rattus norvegicus
Source: Gene Ontology annotations
Aspect: molecular function
Evidence codes: IEA electronic annotation; ISO sequence orthology

Genes annotated directly (2):
- Prmt6 (protein arginine methyltransferase 6): enables, IEA; ISO
- Prmt5 (protein arginine methyltransferase 5): enables, ISO

GO term: histone H2AR3 methyltransferase activity
Catalysis of the reaction: S-adenosyl-L-methionine + (histone H2A)-arginine (position 3) = S-adenosyl-L-homocysteine + (histone H2A)-N-methyl-arginine (position 3). This reaction is the addition of a methyl group to the arginine residue at position 3 of histone H2A.
Identifier: GO:0070612
Synonyms: histone H2AR3 arginine methyltransferase activity; histone methylase activity (H2A-R3 specific); histone methyltransferase activity (H2A-R3 specific); histone-arginine N-methyltransferase activity (H2A-R3 specific); histone-H2AR3 methyltransferase activity
Parent terms: is a protein-arginine N-methyltransferase activity; is a histone H2A methyltransferase activity
